Organism: Caenorhabditis elegans
Source: Alliance of Genome Resources curated wild-type expression

Genes expressed here (6):
- cnd-1 (Neurogenic differentiation factor 1): (Nematoda Life Stage, in situ reporter) PMID:18587405
- egl-18 (Putative transcription factor egl-18): (Nematoda Life Stage, in situ reporter) PMID:11532911
- elt-6 (Transcription factor elt-6): (Nematoda Life Stage, in situ reporter) PMID:11532911
- hlh-2 (Helix-loop-helix protein hlh-2): (Nematoda Life Stage, immunohistochemistry) PMID:9187144
- pes-1 (Forkhead box protein pes-1): (Nematoda Life Stage, in situ reporter) PMID:8162851
- ten-1 (EGF-like domain-containing protein;Teneurin-1;Tox-GHH domain-containing protein): (Nematoda Life Stage, in situ reporter) PMID:15936327

Structure: ABprpaap
embryonic cell
Identifier: WBbt:0006253
Parent terms: is a embryonic cell
